Organism: Homo sapiens
Source: Probes & Drugs

Targets (7):
- GRIN3B (glutamate ionotropic receptor NMDA type subunit 3B): biochemical pActivity 5.29
- GRIN2C (glutamate ionotropic receptor NMDA type subunit 2C): biochemical pActivity 5.29
- GRIN2B (glutamate ionotropic receptor NMDA type subunit 2B): biochemical pActivity 5.29
- GRIN3A (glutamate ionotropic receptor NMDA type subunit 3A): biochemical pActivity 5.29
- GRIN2A (glutamate ionotropic receptor NMDA type subunit 2A): biochemical pActivity 5.29
- GRIN2D (glutamate ionotropic receptor NMDA type subunit 2D): biochemical pActivity 5.29
- GRIN1 (glutamate ionotropic receptor NMDA type subunit 1): biochemical pActivity 5.29

Compound: PD183302
